GO term: synaptic cleft
Species: Bos taurus
Database: Gene Ontology annotations
Description: The narrow gap that separates the presynaptic and postsynaptic membranes, into which neurotransmitter is released.
Identifier: GO:0043083
Parent terms: is a cellular anatomical structure; part of extracellular region
Aspect: cellular component
Evidence codes: IBA biological aspect of ancestor; IEA electronic annotation; ISS sequence or structural similarity

Genes annotated directly (6):
- C1QL2 (complement C1q like 2): is active in, IBA; IEA
- CBLN1 (cerebellin 1 precursor): is active in, IBA; IEA
- ADGRB3 (adhesion G protein-coupled receptor B3): is active in, IBA | located in, IEA
- EGFLAM (EGF like, fibronectin type III and laminin G domains): located in, IEA; ISS
- C17H22orf39 (chromosome 17 C22orf39 homolog): located in, IEA; ISS
- C1QL3 (complement C1q like 3): is active in, IBA; IEA

Genes annotated directly: is active in, IEA (7):
- APOE (apolipoprotein E)
- LAMA2 (laminin subunit alpha 2)
- LAMA4 (laminin subunit alpha 4)
- LAMA5 (laminin subunit alpha 5)
- LAMB2 (laminin, beta 2 (laminin S))
- LRIT1 (leucine rich repeat, Ig-like and transmembrane domains 1)
- NXPH1 (neurexophilin 1)

Genes annotated directly: is active in, IBA (4):
C1QL1, C1QL4, CBLN3, PRSS12
